# translational termination

Organism: Gallus gallus
Source: Gene Ontology annotations
Aspect: biological process
Evidence codes: IBA biological aspect of ancestor; IEA electronic annotation

The process resulting in the release of a polypeptide chain from the ribosome, usually in response to a termination codon (UAA, UAG, or UGA in the universal genetic code).

Genes annotated directly (3):
- ABCE1 (ATP binding cassette subfamily E member 1 (L blood group)): involved in, IBA; IEA
- GSPT2 (G1 to S phase transition 2): involved in, IBA; IEA
- HEMK1 (HemK methyltransferase family member 1): involved in, IBA

Genes annotated directly: involved in, IEA (5):
MTRF1L, ETF1, MTRFR, MRPL58, MTRF1

Identifier: GO:0006415
Synonyms: translation termination; translational complex disassembly
Parent terms: is a protein-containing complex disassembly; part of translation
Child terms with annotated genes: mitochondrial translational termination (3)
